Organism: Drosophila melanogaster
Source: FlyEnrichr library GO Biological Process GeneRIF Predicted zscore
Set type: genes predicted for the term from their co-expression with genes already linked to it

Genes (92):
- Fhos (Formin homology 2 domain containing)
- porin (porin)
- ProtB (Protamine B)
- Idh (Isocitrate dehydrogenase)
- Amph (Amphiphysin)
- Kank (kank)
- bb8 (big bubble 8)
- Ebp (Ejaculatory bulb protein)
- Srpk79D (Serine-arginine protein kinase at 79D)
- wat (waterproof)
- ATPsynF (ATP synthase, subunit F)
- Root (Rootletin)
- Alas (Aminolevulinate synthase)
- Gpo1 (Glycerophosphate oxidase 1)
- LpR1 (Lipophorin receptor 1)
- Rim2 (Replication in mitochondria 2)
- Tg (Transglutaminase)
- Npl4 (Nuclear protein localization 4)
- wupA (wings up A)
- Usp47 (Ubiquitin specific protease 47)
- Actn (alpha actinin)
- sals (sarcomere length short)
- Wdr62 (WD repeat domain 62)
- Acp62F (Accessory gland protein 62F)
- Zasp52 (Z band alternatively spliced PDZ-motif protein 52)
- HtrA2 (HTRA2-related serine protease)
- Mpc1 (Mitochondrial pyruvate carrier)
- Mhc (Myosin heavy chain)
- Eno (Enolase)
- GstS1 (Glutathione S transferase S1)
- up (upheld)
- Est-6 (Esterase 6)
- Tps1 (Trehalose-6-phosphate synthase 1)
- SdhB (Succinate dehydrogenase, subunit B (iron-sulfur))
- ATP7 (ATP7)
- sun (stunted)
- fln (flightin)
- mib2 (mind bomb 2)
- sws (swiss cheese)
- CG14740 (uncharacterized protein)
- speck (speck)
- Scsalpha1 (Succinyl-coenzyme A synthetase alpha subunit 1)
- sls (sallimus)
- SERCA (Sarco/endoplasmic reticulum Ca(2+)-ATPase)
- mlt (mulet)
- foxo (forkhead box, sub-group O)
- mxt (mextli)
- Miro (Mitochondrial Rho)
- Pax (Paxillin)
- Sesn (Sestrin)
- Act88F (Actin 88F)
- eas (easily shocked)
- mAcon1 (Mitochondrial aconitase 1)
- Erk7 (Extracellularly regulated kinase 7)
- Klp59C (Kinesin-like protein at 59C)
- Sod2 (Superoxide dismutase 2 (Mn))
- Mlp84B (Muscle LIM protein at 84B)
- cmb (combover)
- fbl (fumble)
- toc (toucan)
- sesB (stress-sensitive B)
- if (inflated)
- b (black)
- hmw (hemingway)
- lobo (lost boys)
- mino (minotaur)
- Klp59D (Kinesin-like protein at 59D)
- CG33791 (uncharacterized protein)
- D2hgdh (D-2-hydroxyglutaric acid dehydrogenase)
- Pink1 (PTEN-induced putative kinase 1)
- betaTub85D (beta-Tubulin at 85D)
- Acam (Androcam)
- Plp (Pericentrin-like protein)
- Duba (Deubiquitinating enzyme A)
- knon (knotted onions)
- Hsp60C (Heat shock protein 60C)
- Zasp66 (Z band alternatively spliced PDZ-motif protein 66)
- Acp26Aa (Accessory gland protein 26Aa)
- Aldh (Aldehyde dehydrogenase)
- sog (short gastrulation)
- tn (thin)
- Marf (Mitochondrial assembly regulatory factor)
- Gpdh1 (Glycerol-3-phosphate dehydrogenase 1)
- RFeSP (Rieske iron-sulfur protein)
- Nlg1 (Neuroligin 1)
- CLIP-190 (Cytoplasmic linker protein 190)
- Tm1 (Tropomyosin 1)
- Strn-Mlck (Stretchin-Mlck)
- Mical (Molecule interacting with CasL)
- betaTub97EF (beta-Tubulin at 97EF)
- nec (necrotic)
- Lpin (Lipin)

Gene list: skeletal myofibril assembly (GO:0014866)
